Organism: Candida parapsilosis CDC317
Source: Gene Ontology annotations
Aspect: biological process
Evidence codes: IEA electronic annotation

Genes annotated directly (1):
- CPAR2_106280: acts upstream of or within, IEA

GO term: proton-transporting ATP synthase complex assembly
The aggregation, arrangement and bonding together of a proton-transporting ATP synthase (also known as F-type ATPase), a two-sector ATPase found in the inner membrane of mitochondria and chloroplasts, and in bacterial plasma membranes.
Identifier: GO:0043461
Synonyms: F-type ATPase complex assembly
Parent terms: is a proton-transporting two-sector ATPase complex assembly
